# CD4-positive or CD8-positive, alpha-beta T cell lineage commitment

Organism: Macaca mulatta
Source: Gene Ontology annotations
Aspect: biological process
Evidence codes: IEA electronic annotation

The process in which an immature T cell commits to CD4-positive T cell lineage or the CD8-positive lineage of alpha-beta T cells.

Genes annotated directly (1):
- SHH (sonic hedgehog signaling molecule): involved in, IEA

Further genes annotated to more specific terms (8):
- SPN (sialophorin)
- IRF4 (interferon regulatory factor 4)
- MTOR (mechanistic target of rapamycin kinase)
- SLAMF6 (SLAM family member 6)
- TOX (thymocyte selection associated high mobility group box)
- TBX21 (T-box transcription factor 21)
- IL6 (interleukin 6)
- BATF (basic leucine zipper ATF-like transcription factor)

Identifier: GO:0043369
Synonyms: CD4-positive or CD8-positive, alpha-beta T lymphocyte lineage commitment; CD4-positive or CD8-positive, alpha-beta T-cell lineage commitment; CD4-positive or CD8-positive, alpha-beta T-lymphocyte lineage commitment; CD4-positive/CD8-positive, alpha-beta T cell lineage commitment
Parent terms: is a T cell lineage commitment; part of positive T cell selection
Child terms with annotated genes: CD4-positive, alpha-beta T cell lineage commitment (8); CD8-positive, alpha-beta T cell lineage commitment (1)
